Disease: Hereditary Neoplastic Syndromes
Species: Homo sapiens
Database: Rat Genome Database disease ontology annotations
Description: The condition of a pattern of malignancies within a family, but not every individual's necessarily having the same neoplasm. Characteristically the tumor tends to occur at an earlier than average age, individuals may have more than one primary tumor, the tumors may be multicentric, usually more than 25 percent of the individuals in direct lineal descent from the proband are affected, and the cancer predisposition in these families behaves as an autosomal dominant trait with about 60 percent penetrance.
Identifier: DOID:9007071
Synonyms: hereditary cancer; HEREDITARY CANCER-PREDISPOSING SYNDROME; Hereditary Cancer Syndrome; hereditary cancer syndromes; hereditary neoplastic syndrome
Parent terms: is a disease of cellular proliferation; is a syndrome; is a genetic disease
Child terms with annotated genes: familial adenomatous polyposis (35); Cowden syndrome 1 (5); Birt-Hogg-Dube syndrome (3); Brooke-Spiegler syndrome (1); juvenile polyposis syndrome (8); familial chronic myelocytic leukemia-like syndrome (1); diaphyseal medullary stenosis with malignant fibrous histiocytoma (1); mismatch repair cancer syndrome (13); dysplastic nevus syndrome (4); tuberous sclerosis (11); WAGR syndrome (3); hereditary multiple exostoses (10); nephroblastoma (89); Li-Fraumeni syndrome (6); multiple endocrine neoplasia (13); Peutz-Jeghers syndrome (2); Lynch syndrome (64); familial meningioma (16); hereditary breast ovarian cancer syndrome (183); neurofibromatosis (22); Melanoma-Pancreatic Cancer Syndrome (1); Hereditary Leiomyomatosis and Renal Cell Cancer (2); Hereditary Paraganglioma-Pheochromocytoma Syndromes (67); Familial Cutaneous Collagenoma (1); Infantile Capillary Hemangioma (7)
Further genes annotated only to more specific terms: 371
Evidence codes: IAGP association of genotype and phenotype

Genes annotated directly (239):
- LOC126862571: IAGP from ClinVar; IAGP from ClinVar PMID:10196379; IAGP from ClinVar PMID:10227398; 35 more
- CDKN2A: IAGP from ClinVar; IAGP from ClinVar PMID:10070944; IAGP from ClinVar PMID:10338331; 69 more
- PYROXD1: IAGP from ClinVar; IAGP from ClinVar PMID:26467025; IAGP from ClinVar PMID:28492532
- BRCC3: IAGP from ClinVar; IAGP from ClinVar PMID:25741868
- MUTYH: IAGP from ClinVar; IAGP from ClinVar PMID:10713439; IAGP from ClinVar PMID:11051386; 67 more
- RUNX1: IAGP from ClinVar; IAGP from ClinVar PMID:12172547; IAGP from ClinVar PMID:22012064; 5 more
- NBN: IAGP from ClinVar; IAGP from ClinVar PMID:10398434; IAGP from ClinVar PMID:10799436; 35 more
- RAD51: IAGP from ClinVar PMID:10807537; IAGP from ClinVar PMID:25741868
- PTEN: IAGP from ClinVar; IAGP from ClinVar PMID:10051160; IAGP from ClinVar PMID:10076877; 119 more
- C11orf65 (chromosome 11 open reading frame 65): IAGP from ClinVar; IAGP from ClinVar PMID:100011; IAGP from ClinVar PMID:10023947; 49 more
- ATR: IAGP from ClinVar; IAGP from ClinVar PMID:25741868; IAGP from ClinVar PMID:28492532
- SDHD: IAGP from ClinVar; IAGP from ClinVar PMID:10323245; IAGP from ClinVar PMID:10657297; 40 more
- SMARCE1: IAGP from ClinVar; IAGP from ClinVar PMID:17576681; IAGP from ClinVar PMID:23377182; 5 more
- HARS1: IAGP from ClinVar PMID:17963004
- LRRC56: IAGP from ClinVar PMID:17576681; IAGP from ClinVar PMID:24033266; IAGP from ClinVar PMID:28492532
- EGFR: IAGP from ClinVar; IAGP from ClinVar PMID:11423618; IAGP from ClinVar PMID:16199547; 10 more
- IL3: IAGP from ClinVar PMID:17963004
- MBD4: IAGP from ClinVar PMID:25741868
- FANCA: IAGP from ClinVar PMID:17924555
- LOC130001603: IAGP from ClinVar; IAGP from ClinVar PMID:22804906
- PPP2R2A: IAGP from ClinVar PMID:25741868
- AKT1 (AKT serine/threonine kinase 1): IAGP from ClinVar PMID:24728327; IAGP from ClinVar PMID:25741868
- SDHA: IAGP from ClinVar; IAGP from ClinVar PMID:10721988; IAGP from ClinVar PMID:10746566; 38 more
- BRIP1: IAGP from ClinVar; IAGP from ClinVar PMID:11301010; IAGP from ClinVar PMID:12872252; 44 more
- RNASEL: IAGP from ClinVar PMID:12415269
- CHEK1: IAGP from ClinVar; IAGP from ClinVar PMID:25741868
- EPB41L4A: IAGP from ClinVar PMID:17963004
- EFCAB10: IAGP from ClinVar; IAGP from ClinVar PMID:25741868; IAGP from ClinVar PMID:28492532
- HRAS: IAGP from ClinVar PMID:24033266
- AOPEP: IAGP from ClinVar; IAGP from ClinVar PMID:15695377; IAGP from ClinVar PMID:16199547; 6 more
- LOC130006895: IAGP from ClinVar PMID:25741868
- TSC2: IAGP from ClinVar; IAGP from ClinVar PMID:10090883; IAGP from ClinVar PMID:10205261; 63 more
- MLH3: IAGP from ClinVar; IAGP from ClinVar PMID:16885347; IAGP from ClinVar PMID:25741868; 1 more
- BAP1 (BRCA1 associated deubiquitinase 1): IAGP from ClinVar; IAGP from ClinVar PMID:1058963; IAGP from ClinVar PMID:16199547; 29 more
- EGLN1: IAGP from ClinVar PMID:28492532
- MSH3: IAGP from ClinVar; IAGP from ClinVar PMID:11470537; IAGP from ClinVar PMID:16199547; 9 more
- FANCM (FA complementation group M): IAGP from ClinVar; IAGP from ClinVar PMID:19737859; IAGP from ClinVar PMID:25741868; 2 more
- SMAD4: IAGP from ClinVar; IAGP from ClinVar PMID:10441006; IAGP from ClinVar PMID:10479724; 46 more
- FANCD2: IAGP from ClinVar PMID:25741868
- HOXB13: IAGP from ClinVar; IAGP from ClinVar PMID:17576681; IAGP from ClinVar PMID:22236224; 11 more
- PHOX2B-AS1: IAGP from ClinVar; IAGP from ClinVar PMID:25741868; IAGP from ClinVar PMID:28492532
- SMARCA4: IAGP from ClinVar; IAGP from ClinVar PMID:15756273; IAGP from ClinVar PMID:16199547; 29 more
- RBBP6: IAGP from ClinVar PMID:25741868
- TP53: IAGP from ClinVar; IAGP from ClinVar PMID:10064694; IAGP from ClinVar PMID:10089074; 127 more
- LOC106721785: IAGP from ClinVar PMID:26467025
- MBLAC2 (metallo-beta-lactamase domain containing 2): IAGP from ClinVar PMID:17963004
- LOC130009266: IAGP from ClinVar; IAGP from ClinVar PMID:28492532
- RB1: IAGP from ClinVar; IAGP from ClinVar PMID:10023315; IAGP from ClinVar PMID:10486322; 49 more
- LOC130058210: IAGP from ClinVar PMID:25741868
- LOC129388446: IAGP from ClinVar PMID:25741868
- EZH2: IAGP from ClinVar PMID:25741868
- TMCO6: IAGP from ClinVar PMID:17963004
- PKD1: IAGP from ClinVar PMID:12111193; IAGP from ClinVar PMID:22558107; IAGP from ClinVar PMID:22903760; 1 more
- TSPAN31: IAGP from ClinVar; IAGP from ClinVar PMID:25741868; IAGP from ClinVar PMID:26467025; 1 more
- SNX2: IAGP from ClinVar PMID:17963004
- PCDHGA4: IAGP from ClinVar PMID:17963004
- LOC111811965: IAGP from ClinVar; IAGP from ClinVar PMID:10712197; IAGP from ClinVar PMID:18041031; 3 more
- LOC129932769: IAGP from ClinVar PMID:28492532
- LOC126861339: IAGP from ClinVar; IAGP from ClinVar PMID:10657297; IAGP from ClinVar PMID:11391796; 3 more
- TMEM127 (transmembrane protein 127): IAGP from ClinVar; IAGP from ClinVar PMID:17576681; IAGP from ClinVar PMID:20154675; 15 more
- MEN1: IAGP from ClinVar; IAGP from ClinVar PMID:10027401; IAGP from ClinVar PMID:10090472; 76 more
- EPCAM: IAGP from ClinVar; IAGP from ClinVar PMID:18572020; IAGP from ClinVar PMID:20683652; 2 more
- POLD1: IAGP from ClinVar; IAGP from ClinVar PMID:10074927; IAGP from ClinVar PMID:10541966; 23 more
- PDGFRA: IAGP from ClinVar; IAGP from ClinVar PMID:15928335; IAGP from ClinVar PMID:17568391; 13 more
- FANCI: IAGP from ClinVar PMID:25741868
- DCP2: IAGP from ClinVar PMID:17963004
- LOC129934333: IAGP from ClinVar; IAGP from ClinVar PMID:20154675; IAGP from ClinVar PMID:20923864; 4 more
- MPZ: IAGP from ClinVar PMID:19454582
- SDHAF2: IAGP from ClinVar; IAGP from ClinVar PMID:16199547; IAGP from ClinVar PMID:17576681; 10 more
- LOC130004274: IAGP from ClinVar PMID:12844284
- PHOX2B: IAGP from ClinVar; IAGP from ClinVar PMID:11953745; IAGP from ClinVar PMID:12631670; 19 more
- LOC130006206: IAGP from ClinVar; IAGP from ClinVar PMID:17371465; IAGP from ClinVar PMID:25741868; 1 more
- GPC3: IAGP from ClinVar; IAGP from ClinVar PMID:24033266; IAGP from ClinVar PMID:25741868; 2 more
- LOC130004614: IAGP from ClinVar; IAGP from ClinVar PMID:25741868; IAGP from ClinVar PMID:28492532
- NSD1: IAGP from ClinVar PMID:25741868
- DHFR: IAGP from ClinVar; IAGP from ClinVar PMID:25741868; IAGP from ClinVar PMID:26467025; 1 more
- LOC130008148: IAGP from ClinVar; IAGP from ClinVar PMID:28492532
- KIF1B: IAGP from ClinVar; IAGP from ClinVar PMID:17576681; IAGP from ClinVar PMID:18334619; 3 more
- SDHB: IAGP from ClinVar; IAGP from ClinVar PMID:11404820; IAGP from ClinVar PMID:11897817; 57 more
- LOC106736614: IAGP from ClinVar; IAGP from ClinVar PMID:25741868; IAGP from ClinVar PMID:28492532
- PMS2: IAGP from ClinVar; IAGP from ClinVar PMID:10037723; IAGP from ClinVar PMID:10479499; 84 more
- MRE11: IAGP from ClinVar; IAGP from ClinVar PMID:10612394; IAGP from ClinVar PMID:14684699; 22 more
- ARL14EPL: IAGP from ClinVar PMID:17963004
- KIT: IAGP from ClinVar; IAGP from ClinVar PMID:10554798; IAGP from ClinVar PMID:11073817; 25 more
- RAD51C: IAGP from ClinVar; IAGP from ClinVar PMID:12442171; IAGP from ClinVar PMID:12853621; 30 more
- KLLN: IAGP from ClinVar; IAGP from ClinVar PMID:12844284; IAGP from ClinVar PMID:21194675; 2 more
- CHEK2: IAGP from ClinVar; IAGP from ClinVar PMID:10617473; IAGP from ClinVar PMID:10973490; 70 more
- ATG12: IAGP from ClinVar PMID:17963004
- CDH1: IAGP from ClinVar; IAGP from ClinVar PMID:10037790; IAGP from ClinVar PMID:10072428; 81 more
- ACD (ACD shelterin complex subunit and telomerase recruitment factor): IAGP from ClinVar PMID:25741868
- RECQL4: IAGP from ClinVar; IAGP from ClinVar PMID:10319867; IAGP from ClinVar PMID:12734318; 6 more
- SAMD9: IAGP from ClinVar PMID:25741868
- PCDHB7: IAGP from ClinVar PMID:17963004
- PCDHGB3: IAGP from ClinVar PMID:17963004
- LOC129994371: IAGP from ClinVar PMID:27087319
- VHL: IAGP from ClinVar; IAGP from ClinVar PMID:10088816; IAGP from ClinVar PMID:10102622; 86 more
- MSR1: IAGP from ClinVar PMID:12244320
- LZTR1: IAGP from ClinVar; IAGP from ClinVar PMID:16199547; IAGP from ClinVar PMID:17576681; 25 more
- LOC130062898: IAGP from ClinVar PMID:26845104
- BARD1: IAGP from ClinVar; IAGP from ClinVar PMID:1; IAGP from ClinVar PMID:11807980; 34 more
- RINT1 (RAD50 interactor 1): IAGP from ClinVar; IAGP from ClinVar PMID:24033266; IAGP from ClinVar PMID:25050558; 4 more
- LOC130055524: IAGP from ClinVar PMID:26467025
- GREM1: IAGP from ClinVar; IAGP from ClinVar PMID:25741868
- RECQL: IAGP from ClinVar; IAGP from ClinVar PMID:17576681; IAGP from ClinVar PMID:25741868; 4 more
- ARB2A: IAGP from ClinVar PMID:17963004
- PALLD: IAGP from ClinVar; IAGP from ClinVar PMID:25741868; IAGP from ClinVar PMID:28492532
- RB1-DT: IAGP from ClinVar PMID:25741868
- ERCC5: IAGP from ClinVar; IAGP from ClinVar PMID:24728327; IAGP from ClinVar PMID:28492532
- RAD51L3-RFFL: IAGP from ClinVar; IAGP from ClinVar PMID:10749867; IAGP from ClinVar PMID:16199547; 12 more
- SLX4: IAGP from ClinVar; IAGP from ClinVar PMID:22911665; IAGP from ClinVar PMID:25741868
- LOC130061310: IAGP from ClinVar PMID:17576681
- EGFR-AS1: IAGP from ClinVar; IAGP from ClinVar PMID:11423618; IAGP from ClinVar PMID:25741868; 2 more
- SMARCB1: IAGP from ClinVar; IAGP from ClinVar PMID:10521299; IAGP from ClinVar PMID:10739763; 16 more
- XRCC2: IAGP from ClinVar; IAGP from ClinVar PMID:12455067; IAGP from ClinVar PMID:16199547; 12 more
- RAF1: IAGP from ClinVar PMID:17603482
- CDK12: IAGP from ClinVar PMID:25741868
- ERCC4: IAGP from ClinVar PMID:15159313; IAGP from ClinVar PMID:24728327
- NTHL1: IAGP from ClinVar; IAGP from ClinVar PMID:12840008; IAGP from ClinVar PMID:16199547; 12 more
- RAD21: IAGP from ClinVar PMID:25741868
- MLH1: IAGP from ClinVar; IAGP from ClinVar PMID:08808596; IAGP from ClinVar PMID:10037723; 194 more
- BRCA1: IAGP from ClinVar; IAGP from ClinVar PMID:10090482; IAGP from ClinVar PMID:10090881; 321 more
- MIR4733HG: IAGP from ClinVar; IAGP from ClinVar PMID:10712197; IAGP from ClinVar PMID:25741868; 1 more
- PTPN11: IAGP from ClinVar PMID:11704759; IAGP from ClinVar PMID:11992261
- MAX: IAGP from ClinVar; IAGP from ClinVar PMID:1459463; IAGP from ClinVar PMID:17576681; 6 more
- LOC111589215: IAGP from ClinVar PMID:28492532; IAGP from ClinVar PMID:29236234
- PIK3CA: IAGP from ClinVar; IAGP from ClinVar PMID:28492532
- LOC126860438: IAGP from ClinVar; IAGP from ClinVar PMID:25741868; IAGP from ClinVar PMID:28492532
- MET: IAGP from ClinVar; IAGP from ClinVar PMID:10327054; IAGP from ClinVar PMID:10417759; 19 more
- ALK: IAGP from ClinVar; IAGP from ClinVar PMID:16199547; IAGP from ClinVar PMID:16880530; 16 more
- OS9: IAGP from ClinVar PMID:25741868
- LOC110806263: IAGP from ClinVar PMID:19489057
- RASAL1: IAGP from ClinVar PMID:25741868
- PDGFRB: IAGP from ClinVar PMID:17963004
- CBR4: IAGP from ClinVar PMID:25741868; IAGP from ClinVar PMID:28492532
- CIAO1: IAGP from ClinVar PMID:25741868
- SPINK1: IAGP from ClinVar PMID:17963004
- LOC107303340: IAGP from ClinVar; IAGP from ClinVar PMID:10205047; IAGP from ClinVar PMID:10326868; 15 more
- INSL6: IAGP from ClinVar PMID:25741868
- ERAP2: IAGP from ClinVar PMID:17963004
- LOC126860048: IAGP from ClinVar PMID:16199547; IAGP from ClinVar PMID:25741868; IAGP from ClinVar PMID:28492532
- PRKAR1A: IAGP from ClinVar; IAGP from ClinVar PMID:10973256; IAGP from ClinVar PMID:11115848; 10 more
- FH: IAGP from ClinVar; IAGP from ClinVar PMID:10896297; IAGP from ClinVar PMID:11865300; 48 more
- FANCF: IAGP from ClinVar PMID:24728327
- LOC130002222: IAGP from ClinVar PMID:28492532
- TH2LCRR: IAGP from ClinVar; IAGP from ClinVar PMID:10892749; IAGP from ClinVar PMID:17576681; 7 more
- RNF43: IAGP from ClinVar PMID:24033266; IAGP from ClinVar PMID:25741868
- XPC: IAGP from ClinVar; IAGP from ClinVar PMID:25741868
- NF2: IAGP from ClinVar; IAGP from ClinVar PMID:10712203; IAGP from ClinVar PMID:11085592; 21 more
- PBRM1: IAGP from ClinVar PMID:25741868
- HFE: IAGP from ClinVar PMID:10381492
- CASR: IAGP from ClinVar; IAGP from ClinVar PMID:20164288; IAGP from ClinVar PMID:22192860; 2 more
- WRAP53: IAGP from ClinVar; IAGP from ClinVar PMID:21205863; IAGP from ClinVar PMID:25741868
- RAD51B: IAGP from ClinVar; IAGP from ClinVar PMID:25741868
- MSH2: IAGP from ClinVar; IAGP from ClinVar PMID:10051005; IAGP from ClinVar PMID:10077621; 217 more
- CDKN1B: IAGP from ClinVar; IAGP from ClinVar PMID:15026335; IAGP from ClinVar PMID:17030811; 6 more
- HMHB1: IAGP from ClinVar PMID:17963004
- LOC126861966: IAGP from ClinVar PMID:25741868
- JAK2: IAGP from ClinVar PMID:25741868
- ERCC2 (ERCC excision repair 2, TFIIH core complex helicase subunit): IAGP from ClinVar PMID:15494306
- DDX41: IAGP from ClinVar PMID:25741868
- STK11: IAGP from ClinVar; IAGP from ClinVar PMID:10207048; IAGP from ClinVar PMID:10353780; 54 more
- UBE2D2: IAGP from ClinVar PMID:17963004
- LOC129933707: IAGP from ClinVar; IAGP from ClinVar PMID:18269114; IAGP from ClinVar PMID:25741868; 1 more
- CDC73: IAGP from ClinVar; IAGP from ClinVar PMID:12434154; IAGP from ClinVar PMID:12960210; 7 more
- DND1: IAGP from ClinVar PMID:17963004
- MSH6: IAGP from ClinVar; IAGP from ClinVar PMID:10348829; IAGP from ClinVar PMID:10413423; 175 more
- MYO15B: IAGP from ClinVar PMID:25741868
- ABRAXAS1: IAGP from ClinVar; IAGP from ClinVar PMID:17525340; IAGP from ClinVar PMID:25741868; 2 more
- GALNT12: IAGP from ClinVar; IAGP from ClinVar PMID:17576681; IAGP from ClinVar PMID:19617566; 3 more
- NOP10: IAGP from ClinVar PMID:25741868
- DICER1: IAGP from ClinVar; IAGP from ClinVar PMID:15242644; IAGP from ClinVar PMID:15987463; 33 more
- LOC129929542: IAGP from ClinVar PMID:16199547; IAGP from ClinVar PMID:16317055; IAGP from ClinVar PMID:25741868; 1 more
- AXIN2: IAGP from ClinVar; IAGP from ClinVar PMID:11017067; IAGP from ClinVar PMID:12101426; 14 more
- FLCN: IAGP from ClinVar; IAGP from ClinVar PMID:12204536; IAGP from ClinVar PMID:14627671; 27 more
- PPM1D: IAGP from ClinVar; IAGP from ClinVar PMID:25741868
- COMMD10: IAGP from ClinVar PMID:17963004
- CTNNA1: IAGP from ClinVar; IAGP from ClinVar PMID:16199547; IAGP from ClinVar PMID:17576681; 5 more
- SUFU: IAGP from ClinVar; IAGP from ClinVar PMID:12068298; IAGP from ClinVar PMID:17576681; 13 more
- DIAPH1: IAGP from ClinVar PMID:17963004
- CEBPA: IAGP from ClinVar; IAGP from ClinVar PMID:25741868; IAGP from ClinVar PMID:26162409; 1 more
- LOC107982234: IAGP from ClinVar PMID:25741868; IAGP from ClinVar PMID:28492532
- FANCC: IAGP from ClinVar; IAGP from ClinVar PMID:08103176; IAGP from ClinVar PMID:08844212; 14 more
- LOC110011216: IAGP from ClinVar; IAGP from ClinVar PMID:12640453; IAGP from ClinVar PMID:14566559; 6 more
- POLE: IAGP from ClinVar; IAGP from ClinVar PMID:16199547; IAGP from ClinVar PMID:17576681; 26 more
- YTHDC2: IAGP from ClinVar PMID:17963004
- SDHC: IAGP from ClinVar; IAGP from ClinVar PMID:11062460; IAGP from ClinVar PMID:12658451; 22 more
- CBL: IAGP from ClinVar PMID:19387008; IAGP from ClinVar PMID:25741868
- FTMT: IAGP from ClinVar PMID:17963004
- BRCA2: IAGP from ClinVar; IAGP from ClinVar PMID:1; IAGP from ClinVar PMID:10227398; 382 more
- TSC1: IAGP from ClinVar; IAGP from ClinVar PMID:00224510; IAGP from ClinVar PMID:10227394; 38 more
- LOC130059290: IAGP from ClinVar PMID:11332401
- SH2B3: IAGP from ClinVar PMID:20404132; IAGP from ClinVar PMID:23908464; IAGP from ClinVar PMID:25741868
- NTRK1: IAGP from ClinVar PMID:20003389; IAGP from ClinVar PMID:25741868
- TERT: IAGP from ClinVar PMID:15814878; IAGP from ClinVar PMID:16247010; IAGP from ClinVar PMID:18302718; 3 more
- PALB2: IAGP from ClinVar; IAGP from ClinVar PMID:100849; IAGP from ClinVar PMID:16199547; 67 more
- AIP: IAGP from ClinVar; IAGP from ClinVar PMID:12213383; IAGP from ClinVar PMID:16199547; 23 more
- OMG (oligodendrocyte myelin glycoprotein): IAGP from ClinVar PMID:25741868
- GATA2 (GATA binding protein 2): IAGP from ClinVar; IAGP from ClinVar PMID:21892162; IAGP from ClinVar PMID:25359990; 2 more
- LOC130004273: IAGP from ClinVar; IAGP from ClinVar PMID:12844284; IAGP from ClinVar PMID:25741868; 1 more
- RET: IAGP from ClinVar; IAGP from ClinVar PMID:10049754; IAGP from ClinVar PMID:10090908; 90 more
- PCDHGB6: IAGP from ClinVar PMID:17963004
- RAD51D: IAGP from ClinVar; IAGP from ClinVar PMID:14704354; IAGP from ClinVar PMID:16199547; 13 more
- STK32A: IAGP from ClinVar PMID:17963004
- FBXO11: IAGP from ClinVar PMID:19250818; IAGP from ClinVar PMID:25741868
- BIVM-ERCC5: IAGP from ClinVar; IAGP from ClinVar PMID:15682379; IAGP from ClinVar PMID:25741868; 1 more
- NF1: IAGP from ClinVar; IAGP from ClinVar PMID:10076878; IAGP from ClinVar PMID:10090487; 109 more
- TOE1: IAGP from ClinVar; IAGP from ClinVar PMID:12056405; IAGP from ClinVar PMID:17576681; 2 more
- GEN1 (GEN1 structure-specific endonuclease): IAGP from ClinVar; IAGP from ClinVar PMID:25741868; IAGP from ClinVar PMID:26845104
- WT1 (WT1 transcription factor): IAGP from ClinVar; IAGP from ClinVar PMID:18559874; IAGP from ClinVar PMID:24033266; 2 more
- SAMD9L (sterile alpha motif domain containing 9 like): IAGP from ClinVar PMID:25741868
- LOC130058209: IAGP from ClinVar; IAGP from ClinVar PMID:28492532
- ATM: IAGP from ClinVar; IAGP from ClinVar PMID:100011; IAGP from ClinVar PMID:10023947; 155 more
- LOC130067016: IAGP from ClinVar; IAGP from ClinVar PMID:24362817; IAGP from ClinVar PMID:25741868; 1 more
- APC: IAGP from ClinVar; IAGP from ClinVar PMID:10051640; IAGP from ClinVar PMID:10077047; 149 more
- LOC126805614: IAGP from ClinVar; IAGP from ClinVar PMID:25741868; IAGP from ClinVar PMID:28492532
- POT1: IAGP from ClinVar; IAGP from ClinVar PMID:16199547; IAGP from ClinVar PMID:17576681; 21 more
- CAST: IAGP from ClinVar PMID:17963004
- RAD50: IAGP from ClinVar; IAGP from ClinVar PMID:10892749; IAGP from ClinVar PMID:12208847; 28 more
- BMPR1A: IAGP from ClinVar; IAGP from ClinVar PMID:10881198; IAGP from ClinVar PMID:11381269; 25 more
- PCDHGB1: IAGP from ClinVar PMID:17963004
- C5orf46: IAGP from ClinVar PMID:17963004
- FANCB: IAGP from ClinVar PMID:28492532
- BLM: IAGP from ClinVar; IAGP from ClinVar PMID:10069810; IAGP from ClinVar PMID:15609317; 16 more
- PCDHA4: IAGP from ClinVar PMID:17963004
- CDK4: IAGP from ClinVar; IAGP from ClinVar PMID:10398427; IAGP from ClinVar PMID:11756559; 12 more
- FBN2: IAGP from ClinVar PMID:17963004
- LOC100507346: IAGP from ClinVar; IAGP from ClinVar PMID:11941477; IAGP from ClinVar PMID:12925203; 7 more
- RPS20: IAGP from ClinVar; IAGP from ClinVar PMID:25741868
- LOC130002133: IAGP from ClinVar; IAGP from ClinVar PMID:25741868; IAGP from ClinVar PMID:26467025; 1 more
- KCNK12: IAGP from ClinVar PMID:25741868
- MITF: IAGP from ClinVar; IAGP from ClinVar PMID:10578055; IAGP from ClinVar PMID:17576681; 7 more
- LOC130055850: IAGP from ClinVar; IAGP from ClinVar PMID:21685915; IAGP from ClinVar PMID:26467025; 1 more
- LOC129390903: IAGP from ClinVar; IAGP from ClinVar PMID:17576681; IAGP from ClinVar PMID:21980511; 4 more
- PTCH1: IAGP from ClinVar; IAGP from ClinVar PMID:10048928; IAGP from ClinVar PMID:10890722; 43 more
- LOC130062899: IAGP from ClinVar; IAGP from ClinVar PMID:14623934; IAGP from ClinVar PMID:25186627; 2 more
- LOC126807437: IAGP from ClinVar; IAGP from ClinVar PMID:17576681; IAGP from ClinVar PMID:25741868; 3 more
- SEMA6A: IAGP from ClinVar PMID:17963004
- JAKMIP2 (janus kinase and microtubule interacting protein 2): IAGP from ClinVar PMID:17963004
- FGF1 (fibroblast growth factor 1): IAGP from ClinVar PMID:17963004

Genes annotated directly: IAGP from ClinVar (7):
- CHURC1-FNTB (CHURC1-FNTB readthrough)
- CYLD (CYLD lysine 63 deubiquitinase)
- FAM20A (FAM20A golgi associated secretory pathway pseudokinase)
- LOC110120932
- LOC129388447
- LOC129933695
- SBDS (SBDS ribosome maturation factor)
